Organism: Homo sapiens
Source: Enrichr library lncHUB lncRNA Co-Expression
Set type: genes whose expression correlates most with the named gene across public RNA-seq samples
Resource: https://amp.pharm.mssm.edu/lnchub/

Genes (100):
- ACSBG2 (acyl-CoA synthetase bubblegum family member 2)
- ACTL7A (actin like 7A)
- ACTL7B (actin like 7B)
- ACTL9 (actin like 9)
- ACTRT2 (actin related protein T2)
- ADAM30 (ADAM metallopeptidase domain 30)
- AKAP4 (A-kinase anchoring protein 4)
- ANKRD7 (ankyrin repeat domain 7)
- BOD1L2 (biorientation of chromosomes in cell division 1 like 2)
- BPIFA3 (BPI fold containing family A member 3)
- C10orf120 (chromosome 10 open reading frame 120)
- C10orf53 (chromosome 10 open reading frame 53)
- C10orf62 (chromosome 10 open reading frame 62)
- C16orf78 (chromosome 16 open reading frame 78)
- C16orf82 (chromosome 16 open reading frame 82)
- C16orf90 (chromosome 16 open reading frame 90)
- C1orf185 (chromosome 1 open reading frame 185)
- C20orf173 (chromosome 20 open reading frame 173)
- CAPZA3 (capping actin protein of muscle Z-line subunit alpha 3)
- CATSPERZ (catsper channel auxiliary subunit zeta)
- CBLL2 (Cbl proto-oncogene like 2)
- CCDC42 (coiled-coil domain containing 42)
- CCDC54 (coiled-coil domain containing 54)
- CCDC70 (coiled-coil domain containing 70)
- CCT8L2 (chaperonin containing TCP1 subunit 8 like 2)
- CETN1 (centrin 1)
- CIMIP4 (ciliary microtubule inner protein 4)
- CMTM2 (CKLF like MARVEL transmembrane domain containing 2)
- CYLC1 (cylicin 1)
- CYLC2 (cylicin 2)
- DEFB108B (defensin beta 108B)
- DEFB116 (defensin beta 116)
- DNAJB8 (DnaJ heat shock protein family (Hsp40) member B8)
- EPPIN (epididymal peptidase inhibitor)
- EPPIN-WFDC6 (EPPIN-WFDC6 readthrough)
- FAM24A (family with sequence similarity 24 member A)
- FAM47B (family with sequence similarity 47 member B)
- FSCB (fibrous sheath CABYR binding protein)
- GARIN3 (golgi associated RAB2 interactor family member 3)
- GK2 (glycerol kinase 2)
- H1-7 (H1.7 linker histone)
- H4C7 (H4 clustered histone 7)
- HMGB4 (high mobility group box 4)
- IQCF2 (IQ motif containing F2)
- IQCF3 (IQ motif containing F3)
- IRGC (immunity related GTPase cinema)
- KIF2B (kinesin family member 2B)
- LELP1 (late cornified envelope like proline rich 1)
- MGAT4D (MGAT4 family member D)
- ODF1 (outer dense fiber of sperm tails 1)
- OOSP2 (oocyte secreted protein 2)
- OR1A2 (olfactory receptor family 1 subfamily A member 2)
- OR2M7 (olfactory receptor family 2 subfamily M member 7)
- OR4D9 (olfactory receptor family 4 subfamily D member 9)
- OR4P4 (olfactory receptor family 4 subfamily P member 4)
- OR51Q1 (olfactory receptor family 51 subfamily Q member 1)
- OR51V1 (olfactory receptor family 51 subfamily V member 1)
- P3R3URF (PIK3R3 upstream open reading frame)
- PAPOLB (poly(A) polymerase beta)
- PDHA2 (pyruvate dehydrogenase E1 subunit alpha 2)
- PGK2 (phosphoglycerate kinase 2)
- PHF7 (PHD finger protein 7)
- POM121L12 (POM121 transmembrane nucleoporin like 12)
- PPP3R2 (protein phosphatase 3 regulatory subunit B, beta)
- PRKACG (protein kinase cAMP-activated catalytic subunit gamma)
- PRM1 (protamine 1)
- PRM2 (protamine 2)
- PRM3 (protamine 3)
- PRR30 (proline rich 30)
- RNF151 (ring finger protein 151)
- SCP2D1 (SCP2 sterol binding domain containing 1)
- SEPTIN12 (septin 12)
- SHCBP1L (SHC binding and spindle associated 1 like)
- SLC36A3 (solute carrier family 36 member 3)
- SMCP (sperm mitochondria associated cysteine rich protein)
- SPATA16 (spermatogenesis associated 16)
- SPATA19 (spermatogenesis associated 19)
- SPATA3 (spermatogenesis associated 3)
- SPATA31F1 (SPATA31 subfamily F member 1)
- SPEM1 (spermatid maturation 1)
- SPEM2 (SPEM family member 2)
- SPPL2C (signal peptide peptidase like 2C)
- SREK1IP1 (SREK1 interacting protein 1)
- SSMEM1 (serine rich single-pass membrane protein 1)
- SUN5 (Sad1 and UNC84 domain containing 5)
- TEX38 (testis expressed 38)
- TEX44 (testis expressed 44)
- TEX50 (testis expressed 50)
- TEX51 (testis expressed 51)
- TKTL2 (transketolase like 2)
- TMCO2 (transmembrane and coiled-coil domains 2)
- TMCO5A (transmembrane and coiled-coil domains 5A)
- TNP2 (transition protein 2)
- TPD52L3 (TPD52 like 3)
- TSACC (TSSK6 activating cochaperone)
- TSSK1B (testis specific serine kinase 1B)
- UBQLN3 (ubiquilin 3)
- ZCCHC13 (zinc finger CCHC-type containing 13)
- ZNRF4 (zinc and ring finger 4)
- ZPBP (zona pellucida binding protein)

Gene set: LINC01917
